# DNA-binding transcription activator activity, RNA polymerase II-specific (GO:0001228) (part 2 of 2)

Organism: Homo sapiens
Source: miEAA, GO Annotations indirect mature

microRNAs, continued:
hsa-miR-4735-5p, hsa-miR-4736, hsa-miR-4738-3p, hsa-miR-4739, hsa-miR-4740-3p, hsa-miR-4740-5p, hsa-miR-4741, hsa-miR-4742-3p, hsa-miR-4742-5p, hsa-miR-4743-3p, hsa-miR-4743-5p, hsa-miR-4744, hsa-miR-4745-3p, hsa-miR-4745-5p, hsa-miR-4746-3p, hsa-miR-4747-3p, hsa-miR-4747-5p, hsa-miR-4748, hsa-miR-4749-3p, hsa-miR-4749-5p, hsa-miR-4750-3p, hsa-miR-4751, hsa-miR-4752, hsa-miR-4753-3p, hsa-miR-4755-3p,
hsa-miR-4755-5p, hsa-miR-4756-3p, hsa-miR-4756-5p, hsa-miR-4757-5p, hsa-miR-4758-5p, hsa-miR-4760-3p, hsa-miR-4760-5p, hsa-miR-4761-3p, hsa-miR-4761-5p, hsa-miR-4762-3p, hsa-miR-4762-5p, hsa-miR-4763-3p, hsa-miR-4763-5p, hsa-miR-4764-3p, hsa-miR-4764-5p, hsa-miR-4765, hsa-miR-4766-5p, hsa-miR-4767, hsa-miR-4768-3p, hsa-miR-4768-5p, hsa-miR-4769-3p, hsa-miR-4769-5p, hsa-miR-4770, hsa-miR-4771, hsa-miR-4772-3p,
hsa-miR-4772-5p, hsa-miR-4773, hsa-miR-4774-3p, hsa-miR-4774-5p, hsa-miR-4775, hsa-miR-4776-3p, hsa-miR-4776-5p, hsa-miR-4777-3p, hsa-miR-4777-5p, hsa-miR-4778-3p, hsa-miR-4778-5p, hsa-miR-4779, hsa-miR-4780, hsa-miR-4781-3p, hsa-miR-4781-5p, hsa-miR-4782-3p, hsa-miR-4782-5p, hsa-miR-4783-3p, hsa-miR-4783-5p, hsa-miR-4784, hsa-miR-4785, hsa-miR-4786-3p, hsa-miR-4786-5p, hsa-miR-4789-3p, hsa-miR-4789-5p,
hsa-miR-4790-3p, hsa-miR-4790-5p, hsa-miR-4791, hsa-miR-4793-3p, hsa-miR-4793-5p, hsa-miR-4794, hsa-miR-4795-3p, hsa-miR-4795-5p, hsa-miR-4796-3p, hsa-miR-4796-5p, hsa-miR-4797-3p, hsa-miR-4797-5p, hsa-miR-4798-5p, hsa-miR-4799-3p, hsa-miR-4799-5p, hsa-miR-4800-5p, hsa-miR-4801, hsa-miR-4802-3p, hsa-miR-4802-5p, hsa-miR-4803, hsa-miR-4804-3p, hsa-miR-4804-5p, hsa-miR-483-3p, hsa-miR-483-5p, hsa-miR-484,
hsa-miR-485-3p, hsa-miR-485-5p, hsa-miR-486-3p, hsa-miR-486-5p, hsa-miR-487a-3p, hsa-miR-487a-5p, hsa-miR-487b-3p, hsa-miR-487b-5p, hsa-miR-488-3p, hsa-miR-488-5p, hsa-miR-489-3p, hsa-miR-490-3p, hsa-miR-490-5p, hsa-miR-491-3p, hsa-miR-491-5p, hsa-miR-492, hsa-miR-493-3p, hsa-miR-493-5p, hsa-miR-494-3p, hsa-miR-494-5p, hsa-miR-495-3p, hsa-miR-495-5p, hsa-miR-496, hsa-miR-497-3p, hsa-miR-497-5p,
hsa-miR-498-5p, hsa-miR-4999-3p, hsa-miR-4999-5p, hsa-miR-499a-3p, hsa-miR-499a-5p, hsa-miR-499b-3p, hsa-miR-499b-5p, hsa-miR-5000-3p, hsa-miR-5000-5p, hsa-miR-5001-3p, hsa-miR-5001-5p, hsa-miR-5002-3p, hsa-miR-5003-3p, hsa-miR-5003-5p, hsa-miR-5004-3p, hsa-miR-5004-5p, hsa-miR-5006-3p, hsa-miR-5006-5p, hsa-miR-5007-3p, hsa-miR-5007-5p, hsa-miR-5008-3p, hsa-miR-5008-5p, hsa-miR-5009-3p, hsa-miR-500a-3p, hsa-miR-500a-5p,
hsa-miR-500b-3p, hsa-miR-500b-5p, hsa-miR-501-5p, hsa-miR-5010-3p, hsa-miR-5010-5p, hsa-miR-5011-3p, hsa-miR-5011-5p, hsa-miR-502-5p, hsa-miR-503-3p, hsa-miR-503-5p, hsa-miR-504-3p, hsa-miR-504-5p, hsa-miR-5047, hsa-miR-505-3p, hsa-miR-505-5p, hsa-miR-506-3p, hsa-miR-506-5p, hsa-miR-507, hsa-miR-508-3p, hsa-miR-508-5p, hsa-miR-5087, hsa-miR-5088-3p, hsa-miR-5088-5p, hsa-miR-5089-3p, hsa-miR-5089-5p,
hsa-miR-509-3-5p, hsa-miR-509-3p, hsa-miR-509-5p, hsa-miR-5090, hsa-miR-5092, hsa-miR-5093, hsa-miR-5094, hsa-miR-510-3p, hsa-miR-510-5p, hsa-miR-5100, hsa-miR-511-3p, hsa-miR-511-5p, hsa-miR-512-3p, hsa-miR-512-5p, hsa-miR-513a-3p, hsa-miR-513a-5p, hsa-miR-513b-3p, hsa-miR-513c-3p, hsa-miR-513c-5p, hsa-miR-514a-3p, hsa-miR-514a-5p, hsa-miR-514b-3p, hsa-miR-514b-5p, hsa-miR-515-3p, hsa-miR-515-5p,
hsa-miR-516a-5p, hsa-miR-516b-5p, hsa-miR-517-5p, hsa-miR-5186, hsa-miR-5187-3p, hsa-miR-5187-5p, hsa-miR-5189-3p, hsa-miR-5189-5p, hsa-miR-518a-5p, hsa-miR-518c-3p, hsa-miR-518c-5p, hsa-miR-518d-5p, hsa-miR-518e-5p, hsa-miR-518f-5p, hsa-miR-5190, hsa-miR-5191, hsa-miR-5192, hsa-miR-5193, hsa-miR-5194, hsa-miR-5195-3p, hsa-miR-5195-5p, hsa-miR-5196-3p, hsa-miR-5196-5p, hsa-miR-5197-3p, hsa-miR-5197-5p,
hsa-miR-519a-3p, hsa-miR-519a-5p, hsa-miR-519b-3p, hsa-miR-519b-5p, hsa-miR-519c-3p, hsa-miR-519c-5p, hsa-miR-519d-3p, hsa-miR-519d-5p, hsa-miR-519e-3p, hsa-miR-519e-5p, hsa-miR-520a-3p, hsa-miR-520a-5p, hsa-miR-520b-3p, hsa-miR-520c-3p, hsa-miR-520c-5p, hsa-miR-520d-3p, hsa-miR-520d-5p, hsa-miR-520e-3p, hsa-miR-520f-3p, hsa-miR-520f-5p, hsa-miR-520g-3p, hsa-miR-520g-5p, hsa-miR-520h, hsa-miR-521, hsa-miR-522-3p,
hsa-miR-522-5p, hsa-miR-523-5p, hsa-miR-524-5p, hsa-miR-525-3p, hsa-miR-525-5p, hsa-miR-526a-5p, hsa-miR-526b-3p, hsa-miR-526b-5p, hsa-miR-527, hsa-miR-532-3p, hsa-miR-532-5p, hsa-miR-539-3p, hsa-miR-539-5p, hsa-miR-541-3p, hsa-miR-541-5p, hsa-miR-542-3p, hsa-miR-543, hsa-miR-544a, hsa-miR-544b, hsa-miR-545-3p, hsa-miR-545-5p, hsa-miR-548a-3p, hsa-miR-548a-5p, hsa-miR-548aa, hsa-miR-548ab,
hsa-miR-548ac, hsa-miR-548ad-5p, hsa-miR-548ae-3p, hsa-miR-548ae-5p, hsa-miR-548ah-3p, hsa-miR-548ah-5p, hsa-miR-548aj-3p, hsa-miR-548aj-5p, hsa-miR-548ak, hsa-miR-548al, hsa-miR-548am-3p, hsa-miR-548am-5p, hsa-miR-548an, hsa-miR-548ao-3p, hsa-miR-548ao-5p, hsa-miR-548ap-3p, hsa-miR-548ap-5p, hsa-miR-548aq-3p, hsa-miR-548aq-5p, hsa-miR-548ar-3p, hsa-miR-548ar-5p, hsa-miR-548as-3p, hsa-miR-548as-5p, hsa-miR-548at-3p, hsa-miR-548at-5p,
hsa-miR-548au-3p, hsa-miR-548au-5p, hsa-miR-548av-3p, hsa-miR-548av-5p, hsa-miR-548aw, hsa-miR-548ax, hsa-miR-548ay-3p, hsa-miR-548ay-5p, hsa-miR-548az-3p, hsa-miR-548az-5p, hsa-miR-548b-3p, hsa-miR-548b-5p, hsa-miR-548bb-3p, hsa-miR-548bb-5p, hsa-miR-548c-3p, hsa-miR-548c-5p, hsa-miR-548d-3p, hsa-miR-548d-5p, hsa-miR-548e-3p, hsa-miR-548e-5p, hsa-miR-548f-3p, hsa-miR-548f-5p, hsa-miR-548g-3p, hsa-miR-548g-5p, hsa-miR-548h-3p,
hsa-miR-548h-5p, hsa-miR-548i, hsa-miR-548j-3p, hsa-miR-548j-5p, hsa-miR-548k, hsa-miR-548l, hsa-miR-548m, hsa-miR-548n, hsa-miR-548o-3p, hsa-miR-548o-5p, hsa-miR-548p, hsa-miR-548q, hsa-miR-548s, hsa-miR-548t-3p, hsa-miR-548t-5p, hsa-miR-548v, hsa-miR-548w, hsa-miR-548x-3p, hsa-miR-548x-5p, hsa-miR-548y, hsa-miR-548z, hsa-miR-550a-3-5p, hsa-miR-550a-3p, hsa-miR-550a-5p, hsa-miR-550b-2-5p,
hsa-miR-550b-3p, hsa-miR-551b-5p, hsa-miR-552-3p, hsa-miR-552-5p, hsa-miR-553, hsa-miR-555, hsa-miR-556-3p, hsa-miR-556-5p, hsa-miR-557, hsa-miR-5571-5p, hsa-miR-5579-3p, hsa-miR-558, hsa-miR-5580-3p, hsa-miR-5580-5p, hsa-miR-5581-3p, hsa-miR-5581-5p, hsa-miR-5582-3p, hsa-miR-5582-5p, hsa-miR-5583-3p, hsa-miR-5583-5p, hsa-miR-5584-3p, hsa-miR-5584-5p, hsa-miR-5585-3p, hsa-miR-5585-5p, hsa-miR-5586-3p,
hsa-miR-5586-5p, hsa-miR-5587-3p, hsa-miR-5587-5p, hsa-miR-5588-3p, hsa-miR-5588-5p, hsa-miR-5589-3p, hsa-miR-5589-5p, hsa-miR-559, hsa-miR-5590-3p, hsa-miR-5590-5p, hsa-miR-5591-5p, hsa-miR-561-3p, hsa-miR-561-5p, hsa-miR-562, hsa-miR-563, hsa-miR-564, hsa-miR-567, hsa-miR-568, hsa-miR-5680, hsa-miR-5681a, hsa-miR-5681b, hsa-miR-5682, hsa-miR-5683, hsa-miR-5684, hsa-miR-5685,
hsa-miR-5687, hsa-miR-5688, hsa-miR-5689, hsa-miR-569, hsa-miR-5690, hsa-miR-5691, hsa-miR-5692a, hsa-miR-5692b, hsa-miR-5692c, hsa-miR-5693, hsa-miR-5694, hsa-miR-5695, hsa-miR-5696, hsa-miR-5697, hsa-miR-5698, hsa-miR-5699-3p, hsa-miR-570-3p, hsa-miR-5700, hsa-miR-5701, hsa-miR-5702, hsa-miR-5703, hsa-miR-5704, hsa-miR-5706, hsa-miR-5707, hsa-miR-571,
hsa-miR-573, hsa-miR-5739, hsa-miR-574-3p, hsa-miR-574-5p, hsa-miR-575, hsa-miR-576-3p, hsa-miR-576-5p, hsa-miR-577, hsa-miR-578, hsa-miR-5787, hsa-miR-579-3p, hsa-miR-580-3p, hsa-miR-580-5p, hsa-miR-581, hsa-miR-582-3p, hsa-miR-582-5p, hsa-miR-583, hsa-miR-584-3p, hsa-miR-584-5p, hsa-miR-585-5p, hsa-miR-586, hsa-miR-587, hsa-miR-588, hsa-miR-589-3p, hsa-miR-589-5p,
hsa-miR-590-3p, hsa-miR-590-5p, hsa-miR-591, hsa-miR-592, hsa-miR-593-3p, hsa-miR-593-5p, hsa-miR-595, hsa-miR-596, hsa-miR-597-3p, hsa-miR-597-5p, hsa-miR-599, hsa-miR-600, hsa-miR-601, hsa-miR-602, hsa-miR-603, hsa-miR-604, hsa-miR-605-3p, hsa-miR-605-5p, hsa-miR-606, hsa-miR-6069, hsa-miR-607, hsa-miR-6071, hsa-miR-6072, hsa-miR-6073, hsa-miR-6074,
hsa-miR-6076, hsa-miR-6077, hsa-miR-6079, hsa-miR-608, hsa-miR-6080, hsa-miR-6081, hsa-miR-6082, hsa-miR-6083, hsa-miR-6085, hsa-miR-6086, hsa-miR-6088, hsa-miR-6089, hsa-miR-609, hsa-miR-610, hsa-miR-611, hsa-miR-612, hsa-miR-6124, hsa-miR-6125, hsa-miR-6126, hsa-miR-6127, hsa-miR-6128, hsa-miR-6129, hsa-miR-613, hsa-miR-6130, hsa-miR-6131,
hsa-miR-6132, hsa-miR-6133, hsa-miR-6134, hsa-miR-615-3p, hsa-miR-615-5p, hsa-miR-616-3p, hsa-miR-616-5p, hsa-miR-6165, hsa-miR-617, hsa-miR-618, hsa-miR-619-3p, hsa-miR-619-5p, hsa-miR-620, hsa-miR-621, hsa-miR-622, hsa-miR-623, hsa-miR-624-3p, hsa-miR-624-5p, hsa-miR-625-3p, hsa-miR-625-5p, hsa-miR-626, hsa-miR-627-3p, hsa-miR-627-5p, hsa-miR-628-5p, hsa-miR-629-3p,
hsa-miR-629-5p, hsa-miR-630, hsa-miR-631, hsa-miR-632, hsa-miR-633, hsa-miR-634, hsa-miR-636, hsa-miR-637, hsa-miR-638, hsa-miR-639, hsa-miR-640, hsa-miR-641, hsa-miR-642a-3p, hsa-miR-642a-5p, hsa-miR-642b-3p, hsa-miR-642b-5p, hsa-miR-643, hsa-miR-644a, hsa-miR-645, hsa-miR-646, hsa-miR-647, hsa-miR-648, hsa-miR-6499-3p, hsa-miR-6499-5p, hsa-miR-650,
hsa-miR-6500-3p, hsa-miR-6500-5p, hsa-miR-6501-3p, hsa-miR-6501-5p, hsa-miR-6502-3p, hsa-miR-6503-5p, hsa-miR-6504-3p, hsa-miR-6504-5p, hsa-miR-6505-3p, hsa-miR-6505-5p, hsa-miR-6506-5p, hsa-miR-6507-3p, hsa-miR-6507-5p, hsa-miR-6508-3p, hsa-miR-6508-5p, hsa-miR-6509-5p, hsa-miR-651-3p, hsa-miR-651-5p, hsa-miR-6510-3p, hsa-miR-6510-5p, hsa-miR-6511a-3p, hsa-miR-6511a-5p, hsa-miR-6511b-3p, hsa-miR-6511b-5p, hsa-miR-6512-3p,
hsa-miR-6512-5p, hsa-miR-6513-5p, hsa-miR-6514-3p, hsa-miR-6514-5p, hsa-miR-6515-3p, hsa-miR-6515-5p, hsa-miR-6516-3p, hsa-miR-6516-5p, hsa-miR-652-3p, hsa-miR-652-5p, hsa-miR-653-3p, hsa-miR-653-5p, hsa-miR-654-3p, hsa-miR-654-5p, hsa-miR-655-3p, hsa-miR-655-5p, hsa-miR-656-3p, hsa-miR-657, hsa-miR-658, hsa-miR-659-3p, hsa-miR-660-3p, hsa-miR-660-5p, hsa-miR-661, hsa-miR-662, hsa-miR-663a,
hsa-miR-663b, hsa-miR-664a-3p, hsa-miR-664a-5p, hsa-miR-664b-3p, hsa-miR-664b-5p, hsa-miR-665, hsa-miR-670-3p, hsa-miR-670-5p, hsa-miR-671-5p, hsa-miR-6715a-3p, hsa-miR-6715b-3p, hsa-miR-6715b-5p, hsa-miR-6716-5p, hsa-miR-6718-5p, hsa-miR-6719-3p, hsa-miR-6720-5p, hsa-miR-6721-5p, hsa-miR-6722-3p, hsa-miR-6722-5p, hsa-miR-6724-5p, hsa-miR-6726-3p, hsa-miR-6726-5p, hsa-miR-6727-3p, hsa-miR-6728-3p, hsa-miR-6728-5p,
hsa-miR-6729-3p, hsa-miR-6729-5p, hsa-miR-6730-5p, hsa-miR-6731-3p, hsa-miR-6731-5p, hsa-miR-6732-3p, hsa-miR-6732-5p, hsa-miR-6733-3p, hsa-miR-6733-5p, hsa-miR-6734-3p, hsa-miR-6734-5p, hsa-miR-6735-3p, hsa-miR-6735-5p, hsa-miR-6736-3p, hsa-miR-6736-5p, hsa-miR-6737-3p, hsa-miR-6737-5p, hsa-miR-6738-3p, hsa-miR-6738-5p, hsa-miR-6739-3p, hsa-miR-6739-5p, hsa-miR-6740-3p, hsa-miR-6740-5p, hsa-miR-6741-3p, hsa-miR-6741-5p,
hsa-miR-6742-3p, hsa-miR-6742-5p, hsa-miR-6743-3p, hsa-miR-6743-5p, hsa-miR-6744-3p, hsa-miR-6744-5p, hsa-miR-6745, hsa-miR-6746-5p, hsa-miR-6747-3p, hsa-miR-6747-5p, hsa-miR-6748-3p, hsa-miR-6748-5p, hsa-miR-6749-3p, hsa-miR-6749-5p, hsa-miR-675-3p, hsa-miR-675-5p, hsa-miR-6750-5p, hsa-miR-6751-3p, hsa-miR-6751-5p, hsa-miR-6752-3p, hsa-miR-6752-5p, hsa-miR-6753-3p, hsa-miR-6754-3p, hsa-miR-6754-5p, hsa-miR-6755-3p,
hsa-miR-6755-5p, hsa-miR-6756-3p, hsa-miR-6756-5p, hsa-miR-6757-3p, hsa-miR-6757-5p, hsa-miR-6758-3p, hsa-miR-6758-5p, hsa-miR-6759-3p, hsa-miR-676-3p, hsa-miR-676-5p, hsa-miR-6760-3p, hsa-miR-6760-5p, hsa-miR-6761-5p, hsa-miR-6762-3p, hsa-miR-6762-5p, hsa-miR-6763-5p, hsa-miR-6764-3p, hsa-miR-6764-5p, hsa-miR-6765-3p, hsa-miR-6765-5p, hsa-miR-6766-3p, hsa-miR-6766-5p, hsa-miR-6768-3p, hsa-miR-6768-5p, hsa-miR-6769a-3p,
hsa-miR-6769a-5p, hsa-miR-6769b-3p, hsa-miR-6769b-5p, hsa-miR-6770-3p, hsa-miR-6770-5p, hsa-miR-6771-3p, hsa-miR-6771-5p, hsa-miR-6772-3p, hsa-miR-6772-5p, hsa-miR-6773-3p, hsa-miR-6773-5p, hsa-miR-6775-3p, hsa-miR-6775-5p, hsa-miR-6776-3p, hsa-miR-6776-5p, hsa-miR-6777-3p, hsa-miR-6777-5p, hsa-miR-6778-3p, hsa-miR-6778-5p, hsa-miR-6779-3p, hsa-miR-6779-5p, hsa-miR-6780a-3p, hsa-miR-6780a-5p, hsa-miR-6780b-3p, hsa-miR-6780b-5p,
hsa-miR-6781-3p, hsa-miR-6781-5p, hsa-miR-6782-3p, hsa-miR-6782-5p, hsa-miR-6783-3p, hsa-miR-6783-5p, hsa-miR-6784-3p, hsa-miR-6784-5p, hsa-miR-6785-5p, hsa-miR-6786-3p, hsa-miR-6787-3p, hsa-miR-6787-5p, hsa-miR-6788-5p, hsa-miR-6789-3p, hsa-miR-6789-5p, hsa-miR-6790-3p, hsa-miR-6790-5p, hsa-miR-6791-3p, hsa-miR-6791-5p, hsa-miR-6792-3p, hsa-miR-6792-5p, hsa-miR-6793-3p, hsa-miR-6793-5p, hsa-miR-6794-3p, hsa-miR-6794-5p,
hsa-miR-6795-3p, hsa-miR-6795-5p, hsa-miR-6796-3p, hsa-miR-6797-3p, hsa-miR-6797-5p, hsa-miR-6798-5p, hsa-miR-6799-3p, hsa-miR-6799-5p, hsa-miR-6800-3p, hsa-miR-6800-5p, hsa-miR-6801-3p, hsa-miR-6801-5p, hsa-miR-6802-3p, hsa-miR-6803-5p, hsa-miR-6804-3p, hsa-miR-6804-5p, hsa-miR-6805-3p, hsa-miR-6805-5p, hsa-miR-6806-3p, hsa-miR-6806-5p, hsa-miR-6807-3p, hsa-miR-6807-5p, hsa-miR-6808-3p, hsa-miR-6808-5p, hsa-miR-6809-3p,
hsa-miR-6809-5p, hsa-miR-6810-3p, hsa-miR-6810-5p, hsa-miR-6811-3p, hsa-miR-6811-5p, hsa-miR-6812-3p, hsa-miR-6812-5p, hsa-miR-6813-5p, hsa-miR-6814-3p, hsa-miR-6814-5p, hsa-miR-6815-3p, hsa-miR-6815-5p, hsa-miR-6816-3p, hsa-miR-6816-5p, hsa-miR-6817-3p, hsa-miR-6817-5p, hsa-miR-6818-3p, hsa-miR-6818-5p, hsa-miR-6819-3p, hsa-miR-6819-5p, hsa-miR-6820-3p, hsa-miR-6820-5p, hsa-miR-6821-3p, hsa-miR-6821-5p, hsa-miR-6822-5p,
hsa-miR-6823-3p, hsa-miR-6823-5p, hsa-miR-6824-5p, hsa-miR-6825-3p, hsa-miR-6825-5p, hsa-miR-6826-3p, hsa-miR-6826-5p, hsa-miR-6827-3p, hsa-miR-6828-3p, hsa-miR-6828-5p, hsa-miR-6829-3p, hsa-miR-6829-5p, hsa-miR-6830-3p, hsa-miR-6830-5p, hsa-miR-6831-5p, hsa-miR-6832-3p, hsa-miR-6832-5p, hsa-miR-6833-3p, hsa-miR-6833-5p, hsa-miR-6834-3p, hsa-miR-6834-5p, hsa-miR-6835-3p, hsa-miR-6835-5p, hsa-miR-6836-3p, hsa-miR-6836-5p,
hsa-miR-6837-3p, hsa-miR-6837-5p, hsa-miR-6838-3p, hsa-miR-6838-5p, hsa-miR-6839-3p, hsa-miR-6839-5p, hsa-miR-6840-3p, hsa-miR-6840-5p, hsa-miR-6841-3p, hsa-miR-6842-3p, hsa-miR-6842-5p, hsa-miR-6843-3p, hsa-miR-6844, hsa-miR-6845-3p, hsa-miR-6845-5p, hsa-miR-6846-3p, hsa-miR-6846-5p, hsa-miR-6847-3p, hsa-miR-6847-5p, hsa-miR-6848-3p, hsa-miR-6848-5p, hsa-miR-6849-3p, hsa-miR-6849-5p, hsa-miR-6851-5p, hsa-miR-6852-3p,
hsa-miR-6852-5p, hsa-miR-6853-5p, hsa-miR-6854-3p, hsa-miR-6854-5p, hsa-miR-6855-3p, hsa-miR-6855-5p, hsa-miR-6856-3p, hsa-miR-6856-5p, hsa-miR-6857-3p, hsa-miR-6857-5p, hsa-miR-6858-5p, hsa-miR-6859-3p, hsa-miR-6859-5p, hsa-miR-6860, hsa-miR-6862-3p, hsa-miR-6864-3p, hsa-miR-6864-5p, hsa-miR-6865-3p, hsa-miR-6865-5p, hsa-miR-6866-3p, hsa-miR-6866-5p, hsa-miR-6867-3p, hsa-miR-6867-5p, hsa-miR-6868-3p, hsa-miR-6868-5p,
hsa-miR-6869-5p, hsa-miR-6870-3p, hsa-miR-6870-5p, hsa-miR-6871-3p, hsa-miR-6871-5p, hsa-miR-6872-3p, hsa-miR-6872-5p, hsa-miR-6873-3p, hsa-miR-6873-5p, hsa-miR-6874-3p, hsa-miR-6874-5p, hsa-miR-6875-3p, hsa-miR-6875-5p, hsa-miR-6876-3p, hsa-miR-6876-5p, hsa-miR-6877-3p, hsa-miR-6877-5p, hsa-miR-6878-3p, hsa-miR-6878-5p, hsa-miR-6879-3p, hsa-miR-6879-5p, hsa-miR-6880-3p, hsa-miR-6880-5p, hsa-miR-6881-3p, hsa-miR-6881-5p,
hsa-miR-6882-5p, hsa-miR-6883-3p, hsa-miR-6883-5p, hsa-miR-6884-3p, hsa-miR-6884-5p, hsa-miR-6885-3p, hsa-miR-6885-5p, hsa-miR-6886-3p, hsa-miR-6886-5p, hsa-miR-6887-3p, hsa-miR-6887-5p, hsa-miR-6888-3p, hsa-miR-6888-5p, hsa-miR-6889-5p, hsa-miR-6890-3p, hsa-miR-6890-5p, hsa-miR-6891-3p, hsa-miR-6891-5p, hsa-miR-6892-3p, hsa-miR-6892-5p, hsa-miR-6893-3p, hsa-miR-6893-5p, hsa-miR-6894-3p, hsa-miR-6894-5p, hsa-miR-6895-3p,
hsa-miR-6895-5p, hsa-miR-7-1-3p, hsa-miR-7-2-3p, hsa-miR-7-5p, hsa-miR-708-5p, hsa-miR-7106-3p, hsa-miR-7106-5p, hsa-miR-7107-3p, hsa-miR-7107-5p, hsa-miR-7108-3p, hsa-miR-7108-5p, hsa-miR-7109-3p, hsa-miR-7109-5p, hsa-miR-711, hsa-miR-7110-3p, hsa-miR-7110-5p, hsa-miR-7111-3p, hsa-miR-7111-5p, hsa-miR-7113-3p, hsa-miR-7113-5p, hsa-miR-7114-3p, hsa-miR-7114-5p, hsa-miR-7150, hsa-miR-7151-3p, hsa-miR-7151-5p,
hsa-miR-7152-5p, hsa-miR-7153-3p, hsa-miR-7153-5p, hsa-miR-7154-3p, hsa-miR-7154-5p, hsa-miR-7155-3p, hsa-miR-7155-5p, hsa-miR-7156-3p, hsa-miR-7156-5p, hsa-miR-7157-3p, hsa-miR-7157-5p, hsa-miR-7158-3p, hsa-miR-7158-5p, hsa-miR-7159-3p, hsa-miR-7159-5p, hsa-miR-7160-3p, hsa-miR-7160-5p, hsa-miR-7161-3p, hsa-miR-7162-3p, hsa-miR-744-3p, hsa-miR-744-5p, hsa-miR-7515, hsa-miR-758-3p, hsa-miR-758-5p, hsa-miR-759,
hsa-miR-760, hsa-miR-761, hsa-miR-762, hsa-miR-764, hsa-miR-765, hsa-miR-766-3p, hsa-miR-766-5p, hsa-miR-767-5p, hsa-miR-769-3p, hsa-miR-769-5p, hsa-miR-770-5p, hsa-miR-7703, hsa-miR-7843-3p, hsa-miR-7843-5p, hsa-miR-7844-5p, hsa-miR-7845-5p, hsa-miR-7846-3p, hsa-miR-7847-3p, hsa-miR-7848-3p, hsa-miR-7849-3p, hsa-miR-7850-5p, hsa-miR-7851-3p, hsa-miR-7852-3p, hsa-miR-7853-5p, hsa-miR-7854-3p,
hsa-miR-7855-5p, hsa-miR-7856-5p, hsa-miR-7973, hsa-miR-7975, hsa-miR-7976, hsa-miR-7977, hsa-miR-8052, hsa-miR-8054, hsa-miR-8055, hsa-miR-8057, hsa-miR-8059, hsa-miR-8060, hsa-miR-8061, hsa-miR-8062, hsa-miR-8063, hsa-miR-8064, hsa-miR-8065, hsa-miR-8066, hsa-miR-8067, hsa-miR-8068, hsa-miR-8070, hsa-miR-8071, hsa-miR-8072, hsa-miR-8073, hsa-miR-8074,
hsa-miR-8075, hsa-miR-8076, hsa-miR-8077, hsa-miR-8079, hsa-miR-8080, hsa-miR-8081, hsa-miR-8082, hsa-miR-8083, hsa-miR-8084, hsa-miR-8085, hsa-miR-8087, hsa-miR-8089, hsa-miR-8485, hsa-miR-873-3p, hsa-miR-873-5p, hsa-miR-874-3p, hsa-miR-874-5p, hsa-miR-875-3p, hsa-miR-875-5p, hsa-miR-877-3p, hsa-miR-877-5p, hsa-miR-885-3p, hsa-miR-885-5p, hsa-miR-887-5p, hsa-miR-888-5p,
hsa-miR-889-3p, hsa-miR-889-5p, hsa-miR-890, hsa-miR-891a-3p, hsa-miR-891b, hsa-miR-892a, hsa-miR-892b, hsa-miR-892c-5p, hsa-miR-9-3p, hsa-miR-9-5p, hsa-miR-920, hsa-miR-921, hsa-miR-922, hsa-miR-924, hsa-miR-92a-1-5p, hsa-miR-92a-2-5p, hsa-miR-92a-3p, hsa-miR-92b-3p, hsa-miR-92b-5p, hsa-miR-93-3p, hsa-miR-93-5p, hsa-miR-933, hsa-miR-935, hsa-miR-936, hsa-miR-937-5p,
hsa-miR-938, hsa-miR-939-3p, hsa-miR-939-5p, hsa-miR-940, hsa-miR-941, hsa-miR-942-5p, hsa-miR-943, hsa-miR-944, hsa-miR-95-5p, hsa-miR-9500, hsa-miR-96-5p, hsa-miR-98-3p, hsa-miR-98-5p, hsa-miR-99a-5p, hsa-miR-99b-5p
